Relations of Homo sapiens LINC00310 in MSigDB transcription factor motif sets, through Pathway Commons

LINC00310 has its expression controlled by CBFA2T2; CBFA2T3; ESR1; LEF1; MEF2A; PITX2; RUNX1; TCF4.